KMT5A (Homo sapiens): relations recorded in curated interaction databases

KMT5A interacts with AEBP2 (BioGRID) [PMID 12351676]; BTRC (BioGRID) [PMID 26666832]; CBX1 (IntAct/BioGRID) [PMID 24981860]; CSNK1A1 (BioGRID) [PMID 26666832]; CSNK1D (BioGRID) [PMID 26666832]; CUL1 (BioGRID) [PMID 26666832]; CUL4A (BioGRID) [PMID 26666832]; CYLD (BioGRID) [PMID 31067453]; DAW1 (IntAct/BioGRID) [PMID 24981860]; DDB1 (BioGRID) [PMID 20932471]; DTL (BioGRID) [PMID 20932471, 20932472, 21035370]; E2F2 (BioGRID/HPRD) [PMID 12411495]; EBNA1BP2 (IntAct/BioGRID) [PMID 24981860]; EED (BioGRID) [PMID 12351676]; ELAVL1 (BioGRID) [PMID 19322201]; EZH2 (BioGRID) [PMID 12351676]; FAM9A (IntAct/BioGRID) [PMID 23455924]; FZR1 (BioGRID) [PMID 20966048]; H1-0 (IntAct/BioGRID) [PMID 24981860]; H1-10 (IntAct/BioGRID) [PMID 24981860]; H2AC11 (IntAct/BioGRID) [PMID 24981860]; H2AC13 (IntAct/BioGRID) [PMID 24981860]; H2AC15 (IntAct/BioGRID) [PMID 24981860]; H2AC16 (IntAct/BioGRID) [PMID 24981860]; H2AC17 (IntAct/BioGRID) [PMID 24981860].
KMT5A interacts with H3-3A (BioGRID) [PMID 36089195]; H3-3B (BioGRID) [PMID 36089195]; H3C1 (IntAct/BioGRID) [PMID 24981860, 36089195]; H3C10 (IntAct/BioGRID) [PMID 24981860, 36089195]; H3C11 (IntAct/BioGRID) [PMID 24981860, 36089195]; H3C12 (IntAct/BioGRID) [PMID 24981860, 36089195]; H3C2 (IntAct/BioGRID) [PMID 24981860, 36089195]; H3C3 (IntAct/BioGRID) [PMID 24981860, 36089195]; H3C4 (IntAct/BioGRID) [PMID 24981860, 36089195]; H3C6 (IntAct/BioGRID) [PMID 24981860, 36089195]; H3C7 (IntAct/BioGRID) [PMID 24981860, 36089195]; H3C8 (IntAct/BioGRID) [PMID 24981860, 36089195]; H4C1 (IntAct/BioGRID) [PMID 12121615, 15933069, 15933070, 15964846, 18418072, 18512960 and 3 more]; H4C11 (IntAct/BioGRID) [PMID 12121615, 15933069, 15933070, 15964846, 18418072, 18512960 and 3 more]; H4C12 (IntAct/BioGRID) [PMID 12121615, 15933069, 15933070, 15964846, 18418072, 18512960 and 3 more]; H4C13 (IntAct/BioGRID) [PMID 12121615, 15933069, 15933070, 15964846, 18418072, 18512960 and 3 more]; H4C14 (IntAct/BioGRID) [PMID 12121615, 15933069, 15933070, 15964846, 18418072, 18512960 and 3 more]; H4C15 (IntAct/BioGRID) [PMID 12121615, 15933069, 15933070, 15964846, 18418072, 18512960 and 3 more]; H4C16 (IntAct/BioGRID) [PMID 12121615, 15933069, 15933070, 15964846, 18418072, 18512960 and 3 more]; H4C2 (IntAct/BioGRID) [PMID 12121615, 15933069, 15933070, 15964846, 18418072, 18512960 and 3 more]; H4C3 (IntAct/BioGRID) [PMID 12121615, 15933069, 15933070, 15964846, 18418072, 18512960 and 3 more]; H4C4 (IntAct/BioGRID) [PMID 12121615, 15933069, 15933070, 15964846, 18418072, 18512960 and 3 more]; H4C5 (IntAct/BioGRID) [PMID 12121615, 15933069, 15933070, 15964846, 18418072, 18512960 and 3 more]; H4C6 (IntAct/BioGRID) [PMID 12121615, 15933069, 15933070, 15964846, 18418072, 18512960 and 3 more]; H4C8 (IntAct/BioGRID) [PMID 12121615, 15933069, 15933070, 15964846, 18418072, 18512960 and 3 more].
KMT5A interacts with H4C9 (IntAct/BioGRID) [PMID 12121615, 15933069, 15933070, 15964846, 18418072, 18512960 and 3 more]; HDAC1 (IntAct) [PMID 21983900]; HDAC6 (BioGRID) [PMID 23703321]; HMGN2 (IntAct/BioGRID) [PMID 24981860]; HNRNPA2B1 (IntAct/BioGRID) [PMID 24981860]; HNRNPC (IntAct/BioGRID) [PMID 24981860, 30021884]; KIF14 (BioGRID) [PMID 31586073]; L3MBTL1 (BioGRID) [PMID 20870725]; L3MBTL2 (IntAct/BioGRID) [PMID 24981860]; LEF1 (BioGRID) [PMID 21282610]; MTA2 (IntAct) [PMID 21983900]; PABPC1 (IntAct/BioGRID) [PMID 24981860]; PCNA (BioGRID) [PMID 18166648, 18319261, 21035370, 22556262, 26666832, 27462463]; PRNP (BioGRID) [PMID 36543142]; RALY (IntAct/BioGRID) [PMID 24981860]; RBBP4 (BioGRID) [PMID 12351676]; RBX1 (BioGRID) [PMID 26666832]; RICTOR (BioGRID) [PMID 35973513]; RNF168 (BioGRID) [PMID 31760894, 33710666]; RNF4 (BioGRID) [PMID 29180619]; RNF8 (BioGRID) [PMID 33710666]; RPL10A (IntAct/BioGRID) [PMID 24981860]; RPL15 (IntAct/BioGRID) [PMID 24981860]; RPL23A (IntAct/BioGRID) [PMID 24981860]; RPL26L1 (IntAct/BioGRID) [PMID 24981860].
KMT5A interacts with RPL27 (IntAct/BioGRID) [PMID 24981860]; RPL31 (IntAct/BioGRID) [PMID 24981860]; RPL35 (IntAct/BioGRID) [PMID 24981860]; RPL35A (IntAct/BioGRID) [PMID 24981860]; RPL36 (IntAct/BioGRID) [PMID 24981860]; RPL37A (IntAct/BioGRID) [PMID 24981860]; RPL6 (IntAct/BioGRID) [PMID 24981860]; RPL7 (IntAct/BioGRID) [PMID 24981860]; RPL7A (IntAct/BioGRID) [PMID 24981860]; RPL8 (IntAct/BioGRID) [PMID 24981860]; RPLP0 (IntAct/BioGRID) [PMID 24981860]; RPLP2 (IntAct/BioGRID) [PMID 24981860]; RSL1D1 (IntAct/BioGRID) [PMID 24981860]; S100A7 (IntAct/BioGRID) [PMID 24981860]; S100A8 (IntAct/BioGRID) [PMID 24981860]; S100A9 (IntAct/BioGRID) [PMID 24981860]; SKP1 (BioGRID) [PMID 26666832]; SNCA (IntAct) [PMID 31980649]; SRSF9 (IntAct/BioGRID) [PMID 24981860]; SUZ12 (BioGRID) [PMID 12351676]; TCF7L2 (BioGRID) [PMID 21282610]; TNIP2 (BioGRID) [PMID 27609421]; TP53 (BioGRID) [PMID 17707234]; TP53BP1 (BioGRID) [PMID 21035370]; TWIST1 (IntAct/BioGRID) [PMID 21983900].
KMT5A interacts with UBE2I (BioGRID) [PMID 21829513]; USP17L2 (BioGRID) [PMID 31533987]; USP29 (BioGRID) [PMID 36010569].